GO term: nephron morphogenesis
Species: Macaca mulatta
Database: Gene Ontology annotations
Description: The process in which the anatomical structures of the nephron are generated and organized. A nephron is the functional unit of the kidney.
Identifier: GO:0072028
Parent terms: is a anatomical structure morphogenesis; part of kidney morphogenesis; part of nephron development
Child terms with annotated genes: mesenchymal stem cell maintenance involved in nephron morphogenesis (1); comma-shaped body morphogenesis (4); S-shaped body morphogenesis (6); nephron epithelium morphogenesis (31); metanephric nephron morphogenesis (14)
Aspect: biological process
Evidence codes: IEA electronic annotation

Genes annotated directly (1):
- SIX2 (SIX homeobox 2): involved in, IEA

Further genes annotated to more specific terms (30):
- BMP4 (bone morphogenetic protein 4)
- FGF1 (fibroblast growth factor 1)
- FGF2 (fibroblast growth factor 2)
- FOXD1 (forkhead box D1)
- GATA3 (GATA binding protein 3)
- GREM1 (gremlin 1, DAN family BMP antagonist)
- HES1 (hes family bHLH transcription factor 1)
- HES5 (hes family bHLH transcription factor 5)
- HS3ST3A1 (heparan sulfate-glucosamine 3-sulfotransferase 3A1)
- IRX1 (iroquois homeobox 1)
- IRX2 (iroquois homeobox 2)
- IRX3 (iroquois homeobox 3)
- KIF26B (kinesin family member 26B)
- KLHL3 (kelch like family member 3)
- LGR4 (leucine rich repeat containing G protein-coupled receptor 4)
- LHX1 (LIM homeobox 1)
- LOC114673061
- NOG (noggin)
- OSR1 (odd-skipped related transcription factor 1)
- PAX2 (paired box 2)
- PAX8 (paired box 8)
- PKD1 (polycystin 1, transient receptor potential channel interacting)
- PKD2 (polycystin 2, transient receptor potential cation channel)
- SALL1 (spalt like transcription factor 1)
- SIX1 (SIX homeobox 1)
- SMO (smoothened, frizzled class receptor)
- SOX9 (SRY-box transcription factor 9)
- WNK4 (WNK lysine deficient protein kinase 4)
- WNT11 (Wnt family member 11)
- WT1 (WT1 transcription factor)
